GO term: leaf abscission
Species: Arabidopsis thaliana
Database: Gene Ontology annotations
Description: The controlled shedding of a leaf.
Identifier: GO:0060866
Parent terms: is a abscission
Aspect: biological process
Evidence codes: IMP mutant phenotype

Genes annotated directly (8):
- AGD5 (ARF-GAP domain 5): acts upstream of or within, IMP PMID:29253890
- EDS1 (alpha/beta-Hydrolases superfamily protein): acts upstream of or within, IMP PMID:29253890
- EDS16 (ADC synthase superfamily protein): acts upstream of or within, IMP PMID:29253890
- HAE (Leucine-rich receptor-like protein kinase family protein): acts upstream of or within, IMP PMID:29253890
- HSL2 (HAESA-like 2): acts upstream of or within, IMP PMID:29253890
- IDA (Putative membrane lipoprotein): acts upstream of or within, IMP PMID:29253890
- PAD4 (alpha/beta-Hydrolases superfamily protein): acts upstream of or within, IMP PMID:29253890
- SAG101 (senescence-associated gene 101): acts upstream of or within, IMP PMID:29253890
